Gene list: Multiple Myeloma Progression
Species: Homo sapiens
Database: Harmonizome dataset DisGeNET Gene-Disease Associations
Link: https://www.disgenet.org/browser/0/1/0/C1868950
Set type: disease
Association: gene-disease associations curated from genetic association studies
Measurement: genetic association by data aggregation from genome-wide association and other genetic association studies

Genes (10):
ALCAM, CD28, CXCL8, EPOR, HOXA1, PLAUR, RUNX2, SEMA3A, TRIM56, TRIP13
